Organism: Homo sapiens
Source: Enrichr library Elsevier Pathway Collection
Set type: genes taking part in a curated pathway
Resource: http://www.transgene.ru/disease-pathways/

Genes (24):
- AITD1 (Autoimmune thyroid disease, susceptibility to, 1)
- CD1A (CD1a molecule)
- CD1C (CD1c molecule)
- CD4 (CD4 molecule)
- CD40 (CD40 molecule)
- CD40LG (CD40 ligand)
- CD83 (CD83 molecule)
- CD8A (CD8 subunit alpha)
- CDKN1B (cyclin dependent kinase inhibitor 1B)
- CTLA4 (cytotoxic T-lymphocyte associated protein 4)
- CXCL10 (C-X-C motif chemokine ligand 10)
- FAS (Fas cell surface death receptor)
- FASLG (Fas ligand)
- HLA-DQB1 (major histocompatibility complex, class II, DQ beta 1)
- IFNG (interferon gamma)
- IL12B (interleukin 12B)
- MGMT (O-6-methylguanine-DNA methyltransferase)
- PTGS2 (prostaglandin-endoperoxide synthase 2)
- TG (thyroglobulin)
- TGFB1 (transforming growth factor beta 1)
- TNF (tumor necrosis factor)
- TNFRSF8 (TNF receptor superfamily member 8)
- TPO (thyroid peroxidase)
- VEGFA (vascular endothelial growth factor A)

Set: Proteins Involved in Hashimoto's Thyroiditis
